Organism: Rattus norvegicus
Source: Gene Ontology annotations
Aspect: molecular function
Evidence codes: IBA biological aspect of ancestor; IDA direct assay; IEA electronic annotation; ISO sequence orthology; TAS traceable author statement

Genes annotated directly (1):
- Dmgdh: enables, IDA PMID:1710985; TAS PMID:1710985; IDA PMID:6159630; IDA PMID:6163778; 3 more

GO term: dimethylglycine dehydrogenase activity
Catalysis of the reaction: N,N-dimethylglycine + electron-transfer flavoprotein + H2O = sarcosine + formaldehyde + reduced electron-transfer flavoprotein.
Identifier: GO:0047865
Parent terms: is a oxidoreductase activity, acting on the CH-NH group of donors, flavin as acceptor
